Organism: Danio rerio
Source: Alliance of Genome Resources disease annotations
Evidence codes: IEA electronic annotation

Associated genes (1):
- lig3 (DNA ligase 3): implicated via orthology, IEA based on LIG3 (Hsa)

Disease: mitochondrial DNA depletion syndrome 20
A mitochondrial DNA depletion syndrome characterized by variable neurogastrointestinal encephalopathy including severe gastrointestinal dysmotility, neurogenic bladder, muscle weakness and atrophy, headaches, stroke-like episodes, seizures, pyramidal signs, and learning difficulties or cognitive decline that has material basis in compound heterozygous mutation in the LIG3 gene on chromosome 17q12.
Identifier: DOID:0070451
Synonyms: LIG3-RELATED CONDITION; mitochondrial DNA depletion syndrome 20 (MNGIE type); mitochondrial neurogastrointestinal encephalomyopathy syndrome, LIG3-related; MTDPS20
Parent terms: is a autosomal recessive disease; is a mitochondrial DNA depletion syndrome; is a Mitochondrial DNA Depletion Syndrome, MNGIE Type
